# positive regulation of amyloid-beta formation

Organism: Sus scrofa
Source: Gene Ontology annotations
Aspect: biological process
Evidence codes: IBA biological aspect of ancestor; IEA electronic annotation; ISS sequence or structural similarity

Any process that activates or increases the frequency, rate or extent of amyloid-beta formation.

Genes annotated directly (2):
- CASP3 (caspase 3): involved in, IEA; ISS
- GSAP (gamma-secretase activating protein): involved in, IBA; IEA

Genes annotated directly: involved in, IEA (9):
- ABCG1 (ATP binding cassette subfamily G member 1)
- CHRNA7 (cholinergic receptor nicotinic alpha 7 subunit)
- CLU (clusterin)
- EPHA4 (EPH receptor A4)
- GSK3A (glycogen synthase kinase 3 alpha)
- IFNG (interferon gamma)
- RECK (reversion inducing cysteine rich protein with kazal motifs)
- SLC2A13 (solute carrier family 2 member 13)
- TNF (tumor necrosis factor)

Identifier: GO:1902004
Synonyms: positive regulation of beta-amyloid formation; up regulation of beta-amyloid formation; up-regulation of beta-amyloid formation; upregulation of beta-amyloid formation
Parent terms: is a regulation of amyloid-beta formation; is a positive regulation of amyloid precursor protein catabolic process
Regulates: positively regulates amyloid-beta formation
